# decreased susceptibility to virus induced diabetes

Organism: Rattus norvegicus
Source: Rat Genome Database, Mammalian Phenotype annotations

reduced likelihood that an organism will develop diabetes from a viral infection or from components of or toxins produced by a virus

Genes whose perturbation gives this phenotype (1):
- Ifnar1 (interferon alpha and beta receptor subunit 1): PMID:27999109

Identifier: MP:0020162
Synonyms: increased resistance to virus induced diabetes; reduced susceptibility to virus induced diabetes
Parent terms: is a decreased susceptibility to viral infection
